Organism: Drosophila melanogaster
Source: TFLink, small- and large-scale evidence

Targets (9):
Art3 CG32176 crp frc Lon mRpL23 mRpS10 PIG-F pkaap

Transcription factor: tai (taiman)
